protein localization to actin cytoskeleton
Drosophila melanogaster, Gene Ontology annotations

A process in which a protein is transported to, or maintained in, the location of an actin cytoskeleton.

Identifier: GO:1903119
Synonyms: protein localisation in actin cytoskeleton; protein localisation to actin cytoskeleton; protein localization in actin cytoskeleton
Parent terms: is a protein localization to cytoskeleton
Aspect: biological process
Evidence codes: IBA biological aspect of ancestor; IMP mutant phenotype

Genes annotated directly (2):
- Cortactin (cortactin): involved in, IMP (has input Naus) PMID:31164339
- Naus (Nausicaa): involved in, IMP (has input Cortactin) PMID:31164339; IBA
